Organism: Homo sapiens
Source: Enrichr library Rummagene signatures
Set type: gene sets mined from supplementary tables of open-access papers
Resource: https://rummagene.com/

Labelled down (1738):
AAAS, AADACL3, ABCA4, ABCB1, ABCB9, ABCG4, ABHD11, ABHD15, ABHD16A, ABHD4, ABI1, ABLIM2, ABTB1, ACAA1, ACACB, ACAD10, ACADM, ACADVL, ACAT1, ACBD4, ACBD5, ACCS, ACOT11, ACOT12, ACSF2,
ACSL3, ACSL5, ACSM3, ACTA2, ACTL7A, ACVR1, ACVRL1, ACY1, ACY3, ADAM12, ADAM21, ADAMTS10, ADAR, ADCY6, ADD2, ADGRE2, ADGRE5, ADI1, ADRA1A, AGO1, AGO2, AGPAT1, AGRP, AGT, AGXT,
AGXT2, AHCY, AHI1, AIF1, AIF1L, AIFM1, AIPL1, AKAP4, AKIRIN1, AKR7A2, AKR7A3, AKR7L, ALAD, ALB, ALDH16A1, ALDH1B1, ALDH2, ALDH3B1, ALDH4A1, ALDH6A1, ALDH7A1, ALDOA, ALDOB, ALG8, ALOX15,
ALOX5, ALPG, ALPI, ALPP, AMER3, AMMECR1, AMMECR1L, AMN, AMPD2, ANG, ANK1, ANKRD2, ANKRD22, ANLN, ANO6, ANTXR1, ANXA11, ANXA7, ANXA9, AP1M2, AP2A1, AP4M1, APOA1, APOC2, APOE,
APOM, AQP6, AQR, ARCN1, ARF1, ARFIP1, ARFRP1, ARHGAP24, ARHGAP26, ARHGAP45, ARHGAP9, ARHGEF1, ARHGEF7, ARID5A, ARID5B, ARL4D, ARL6IP6, ARL9, ARMCX5, ARPC2, ARPC4, ARSA, ARSG, ARSK, ART3,
ARTN, ASAH1, ASAP2, ASB10, ASB12, ASB13, ASB8, ASB9, ASGR2, ASIC3, ASNS, ASRGL1, ASS1, ATF7, ATG13, ATG9B, ATP1B1, ATP2A1, ATP2B3, ATP5F1A, ATP5F1C, ATP5MC1, ATP5MC3, ATP6V0E2, ATP6V1C2,
ATP6V1H, ATXN2L, AUH, AURKC, AVL9, AVPR2, AXDND1, AZGP1, B3GALNT1, B4GALT5, BACE1, BAG1, BAG4, BAG6, BAHD1, BATF3, BCAM, BCKDHB, BCL11A, BCL2L15, BCL7A, BCL9, BCLAF1, BDNF, BICDL1,
BIN1, BIRC3, BLNK, BLOC1S6, BLTP1, BLTP3B, BMF, BMP10, BMP2K, BMP3, BRPF1, BSG, BTG1, BTNL9, C1QL2, C1QTNF3, C1QTNF6, C1QTNF7, CA10, CA2, CABLES1, CABYR, CACNA1G, CACNA1I, CACNB4,
CACNG5, CADM1, CALCA, CALCOCO1, CALML5, CALN1, CAMK2G, CAMKK1, CAMTA2, CAND2, CAPN10, CAPN3, CAPSL, CAPZA1, CARMIL2, CASP4, CASP5, CASS4, CAST, CASTOR1, CASZ1, CATSPER3, CATSPERD, CAV1, CBL,
CBS, CBX3, CBX8, CCDC126, CCDC160, CCDC190, CCDC24, CCDC33, CCDC50, CCDC7, CCDC70, CCL19, CCL21, CCL25, CCNK, CCNT2, CCR9, CCZ1, CCZ1B, CD164, CD33, CD8A, CDC14B, CDC14C, CDCA5,
CDCP1, CDH16, CDH18, CDH23, CDIN1, CDK16, CDK5R2, CDK6, CDKN2D, CDS1, CEACAM1, CEACAM5, CEACAM6, CEACAM7, CELF1, CELF3, CELF6, CENPM, CEP170, CEP295, CERS2, CFC1, CFC1B, CFP, CGB1,
CGB2, CGB3, CGB5, CGB7, CGB8, CGNL1, CHAC1, CHAT, CHCHD10, CHD8, CHDH, CHFR, CHGB, CHN1, CHRDL1, CILK1, CITED2, CIZ1, CKAP4, CKM, CLASP1, CLCA1, CLCF1, CLCN7, CLCNKA,
CLCNKB, CLDN17, CLDN18, CLDN6, CLDN7, CLDN9, CLEC10A, CLEC12B, CLEC2D, CLEC4E, CLHC1, CLOCK, CLU, CMIP, CMTM3, CMTM4, CNKSR2, CNNM2, CNR1, CNTN5, CNTRL, COASY, COBLL1, COL11A2, COL18A1,
COL22A1, COL4A3, COL4A5, COL4A6, COL7A1, COLQ, COQ8B, CORO7, COX5A, COX6A1, COX6A2, COX7A2L, COX7C, CPA5, CPS1, CPT1C, CPXM1, CRB3, CRHBP, CRYAA, CRYL1, CSDC2, CSDE1, CSF1R, CSH1,
CSH2, CSHL1, CSK, CSNK1G3, CST6, CT45A1, CT45A10, CT45A2, CT45A3, CT45A5, CT45A6, CT45A7, CT45A8, CT45A9, CTNND1, CTXN1, CTXN3, CXCR1, CXCR2, CYBC1, CYFIP1, CYFIP2, CYP17A1, CYP19A1, CYP26B1,
CYP4A11, CYP4A22, CYP4F22, CYP8B1, CYSRT1, DAB2, DACH1, DAXX, DAZ1, DAZ2, DAZ3, DAZ4, DAZAP2, DAZL, DBNDD1, DCAF11, DCAF4, DCAF4L1, DCAF4L2, DCAKD, DCBLD2, DCN, DCT, DCTN1, DCTN4,
DCXR, DDB1, DDR1, DDX20, DECR1, DEFB1, DEFB118, DEFB128, DEFB136, DENND11, DENND6B, DEPTOR, DGKA, DGKG, DGLUCY, DHDH, DHRS4, DHRS4L1, DHRS4L2, DHX15, DIAPH3, DIRAS1, DIS3L, DISC1, DLEC1,
DLG3, DLGAP3, DMD, DMRTC1, DMRTC1B, DMXL2, DNAJA3, DNAJC12, DNASE1, DNMT1, DNMT3A, DNPH1, DOC2B, DOCK4, DOHH, DOP1A, DPH1, DPP6, DPY19L3, DRC11, DRC8, DSN1, DTNA, DUSP10, DUSP15,
DUT, DYNC2LI1, DYRK2, DYRK3, DYSF, EARS2, ECE2, ECHDC1, ECHS1, ECSIT, EDARADD, EDDM3A, EDDM3B, EEIG1, EFCAB12, EFCAB14, EFHD1, EFNA2, EFNA4, EGF, EGFLAM, EHBP1, EHD3, EHMT2, EIF2B4,
EIF3C, EIF3CL, EIF4G1, EIF5A, EIF5AL1, ELAPOR1, ELAPOR2, ELF3, ELOB, ELP5, EML2, EMX1, EN2, ENO3, ENTPD8, EPB41L4A, EPB41L4B, EPHX3, EPN2, EPS15, ERICH4, ERP27, ESPL1, ESPN, ESRRG,
ETFA, ETS1, EXT1, EXTL1, EYA2, EYA3, F13B, F3, FABP3, FABP6, FAIM, FAM110A, FAM120C, FAM131B, FAM131C, FAM181B, FAM186B, FAM193B, FAM216A, FAM3A, FASTK, FBLN1, FBXL6, FBXO16, FCAMR,
FCGR2A, FCGR2B, FCGR2C, FCRLB, FGD1, FGF13, FGFR1, FGFR1OP2, FGFR2, FGFRL1, FGGY, FHIT, FIBCD1, FKBP1B, FKBP6, FMO4, FNDC1, FNIP2, FNTA, FOLH1, FOLH1B, FOLR2, FOLR3, FOXJ1, FOXN3,
FOXN4, FOXP3, FREY1, FRG2, FRG2B, FRG2C, FRS2, FTCD, FUT2, FUT2BP, FUT8, FXN, FXYD2, FXYD3, FZD6, G0S2, GABBR1, GABRA5, GALE, GALNS, GALP, GARIN5A, GART, GATA6, GATD3,
GC, GCDH, GCM2, GCNT2, GDF9, GEM, GFRA1, GFRAL, GGA1, GGA3, GGACT, GGH, GGN, GH1, GH2, GHDC, GHRHR, GHSR, GIPC1, GIT2, GKN1, GLIS3, GLRA2, GLUD1, GLUD2,
GLUL, GLYAT, GLYCTK, GMPR2, GNAL, GNB5, GNG13, GNL3, GNL3L, GNPDA1, GNRHR, GOLGA7, GP2, GPD2, GPER1, GPHA2, GPM6B, GPNMB, GPR137B, GPR15, GPR17, GPRC5C, GPX1, GPX2, GPX3,
GRAMD2A, GRB14, GRHPR, GRID1, GRIN2A, GRM1, GRM8, GSDME, GSN, GSTA1, GSTA2, GSTA3, GSTA5, GSTM3, GSX1, GTF2H1, GTF2H4, GTPBP3, GUCA2A, GZMM, H2AC21, H4C1, H4C11, H4C12, H4C13,
H4C14, H4C15, H4C16, H4C2, H4C3, H4C4, H4C5, H4C6, H4C8, H4C9, HACD3, HADH, HAL, HAND1, HAPLN1, HCAR1, HCN3, HCN4, HCRT, HDGF, HEATR3, HEBP2, HELZ, HEMGN, HEMK2,
HEPACAM2, HES7, HFM1, HGD, HIBADH, HIF3A, HLTF, HMGB2, HMGCS2, HMGXB3, HNF4A, HNRNPC, HNRNPCL1, HNRNPCL2, HNRNPCL4, HNRNPLL, HNRNPM, HOGA1, HOMEZ, HOXA1, HOXA2, HOXB2, HOXB9, HOXC4, HOXC6,
HOXD10, HOXD8, HPGD, HPN, HRC, HROB, HS3ST5, HS6ST2, HSD11B2, HSF4, HSPA2, HSPB1, HSPD1, HTR3A, HTR6, HYKK, IFT81, IFT88, IGF2BP2, IGFALS, IKZF2, IKZF4, IL15, IL17C, IL17RC,
IL17RE, IL18BP, IL1RN, IL20RA, IL2RG, IL33R, IL4I1, IL5RA, IL6, IL9R, ILK, INA, INMT, INPP1, INPP5K, INS, INSYN1, INTS3, INTS6, INTS8, IP6K3, IQCF5, IQCF6, IQCN, IQSEC2,
IRAK1BP1, IRF5, IRF9, IRGQ, ISL1, ISYNA1, ITLN1, ITLN2, ITM2B, ITM2C, IYD, IZUMO4, JDP2, JPH1, JPH4, JRK, KANK1, KANK2, KANSL1L, KCNC2, KCNE5, KCNH6, KCNK13, KCNK15, KCNK16,
KCNMB3, KCNQ1, KCNQ4, KCNQ5, KCNS1, KCTD6, KCTD7, KIAA1217, KIF2A, KIF4A, KIF4B, KIF9, KIRREL2, KL, KLF1, KLHL20, KLHL22, KLHL23, KLHL33, KLK1, KLK10, KLK11, KLK12, KRT14, KRT17,
KRT18, KRT19, KRT32, KRT7, KRT72, KRT78, KRTAP1-1, KRTAP1-3, KRTAP1-4, KRTAP1-5, KRTAP10-1, KRTAP10-10, KRTAP10-11, KRTAP10-12, KRTAP10-2, KRTAP10-3, KRTAP10-4, KRTAP10-5, KRTAP10-6, KRTAP10-8, KRTAP10-9, L3MBTL3, LAMTOR5, LBR, LCE1B,
LCE1C, LCE1E, LCE1F, LCE6A, LCN2, LDB3, LDHB, LDHD, LDLR, LDLRAD3, LEAP2, LECT2, LEF1, LEMD2, LHB, LHX2, LHX9, LILRA1, LILRA2, LILRA3, LILRA4, LILRA6, LILRB1, LILRB2, LILRB5,
LIMD2, LIME1, LIMK2, LIN54, LINGO4, LMLN, LMTK2, LMX1B, LPXN, LRIG3, LRRC1, LRRC23, LRRC26, LRRC40, LRRC8D, LSR, LTB4R, LUZP1, LY6G6C, LY6H, LY9, LYPD6B, MAB21L2, MACROD1, MACROH2A2,
MAL, MAMSTR, MANBAL, MAP3K10, MAP4K4, MAP7D2, MAPK14, MAPK4, MAPK8IP2, MARCHF2, MARVELD3, MASP1, MASP2, MATCAP2, MAX, MAZ, MB, MBD1, MBD3L2, MBD3L2B, MBD3L3, MBD3L4, MBD3L5, MBOAT7, MCRIP1,
MDFI, MED15, MEF2C, MEGF11, MELK, MEX3D, MFAP4, MFSD12, MGAT1, MGRN1, MGST1, MID1, MIEF2, MINDY1, MINDY4, MLC1, MLF1, MLST8, MLX, MNDA, MNMIP1, MNT, MOB1A, MORF4L2, MORN4,
MPC1, MPIG6B, MPZL3, MRGPRX2, MRGPRX3, MRO, MRPL39, MRPL52, MRPS12, MRPS25, MSH5, MSI2, MSL3, MSLN, MSRA, MSRB1, MST1, MST1L, MT1X, MT2A, MTARC2, MTCH2, MTCL2, MTCL3, MTFR1,
MTFR2, MTHFSD, MTMR14, MTO1, MTX1, MUSK, MYH14, MYL1, MYL4, MYO1C, MYO5A, MYO6, MYOM1, NAA40, NAA60, NAP1L2, NAPSA, NAV2, NBAS, NBEAL1, NCCRP1, NCOR2, NDEL1, NDOR1, NDUFB2,
NDUFS2, NDUFS7, NECAB2, NECAB3, NEDD4L, NEIL1, NEIL2, NEU4, NF2, NFATC2, NFATC4, NFKB2, NFKBIL1, NGF, NGLY1, NIPA1, NIPA2, NIPAL3, NIT2, NKAPL, NKX2-1, NKX3-1, NLRP12, NLRP2, NLRP7,
NLRP9, NMRAL1, NOL6, NOX1, NOX4, NPB, NPR3, NPW, NPY1R, NPY2R, NPY5R, NQO2, NR1D1, NR1I3, NR2F2, NR3C2, NR4A3, NRCAM, NREP, NRG1, NTM, NUDT16, NUDT2, NUDT6, NUDT8,
NUP210, NUP210L, NUP58, NUTM2A, NUTM2B, NUTM2D, NUTM2E, NUTM2F, NUTM2G, OGG1, OLIG1, OMP, OPCML, OPN1LW, OPN1MW, OPN1MW2, OPN1MW3, OPRM1, OR14C36, OR1D2, OR1D4, OR1D5, OR1J2, OR1J4, OR2A1,
OR2A42, OR2B11, OR2T12, OR2T33, OR2T6, OR2T8, OR4D5, OR4D6, OR51B6, OR51T1, OR52J3, OR5AP2, OR5K3, OR6K2, OR6P1, OR7A10, OR7A17, OR7C1, OR7C2, OR7E24, OR8B12, OR9A4, OSGIN1, OSR2, OST4,
OTUD6A, OTX2, OVOL1, OXT, P2RX2, PABPN1, PACSIN1, PAIP1, PALM3, PALS1, PANX2, PAPLN, PAQR7, PARD6G, PATL2, PAX4, PAX7, PAX8, PBLD, PCBD1, PCBP3, PCCA, PCCB, PCDHA5, PCDHA7,
PCDHA9, PCDHAC2, PCDHGA4, PCDHGB4, PCDHGB6, PCDHGC3, PCK1, PCK2, PCP4, PCSK1N, PCYT1B, PCYT2, PDE2A, PDE8B, PDHA1, PDIA4, PDK2, PDPR, PDS5A, PDZK1IP1, PEBP4, PENK, PEPD, PEX19, PFKFB1,
PFKFB2, PGAP2, PGM1, PGM5, PHGR1, PHKA1, PHLDB2, PHYHIP, PI16, PICALM, PICK1, PIGQ, PIP4P1, PIP5K1B, PIR, PITX3, PJA2, PKMYT1, PKP4, PLA2G10, PLA2G2A, PLA2G5, PLA2G6, PLA2R1, PLCD1,
PLCL2, PLD1, PLD5, PLEKHA4, PLEKHB1, PLEKHG5, PLIN5, PLP1, PLPP2, PLXNB3, PML, PNLIPRP1, PNPLA1, PNPLA7, PODXL, POLDIP3, POLE2, POLL, POLR3B, POMGNT1, PORCN, POU2AF2, POU6F2, PPA2, PPARD,
PPARGC1B, PPHLN1, PPIC, PPIF, PPM1B, PPP1R12A, PPP1R14D, PPP1R17, PPP1R18, PPP1R1B, PPP1R8, PPP2R2B, PPP2R3A, PPP2R3C, PPP4C, PPP4R4, PQBP1, PRB1, PRB2, PRB3, PRB4, PRC1, PRDM2, PRDX5, PRELID2,
PREPL, PRH1, PRH2, PRICKLE1, PRICKLE3, PRKAR1B, PRKCSH, PRKD2, PRLHR, PRMT3, PROM2, PRR13, PRR15, PRR15L, PRR3, PRRG2, PRSS21, PSD, PSG1, PSG3, PSG4, PSG6, PSG7, PSG8, PSG9,
PSMB8, PSMF1, PSTPIP1, PTBP1, PTCH1, PTCHD4, PTGDS, PTGER1, PTGR1, PTGS1, PTH1R, PTHLH, PTK2B, PTK6, PTK7, PTN, PTP4A1, PTPN13, PTPN20, PTPN6, PTPN7, PTPRC, PTPRO, PURG, PXMP2,
PXN, PYHIN1, RAB25, RAB29, RAB5C, RABGGTA, RABL2A, RABL2B, RAD17, RAD54L, RALYL, RANBP3, RANBP3L, RARA, RASA2, RASGEF1B, RASGRP2, RASGRP4, RASSF10, RASSF5, RBBP4, RBBP8NL, RBM10, RBM20, RBM38,
RBM47, RBP1, RBP4, RBPMS, RCAN1, RCOR3, RDX, REG3A, REG3G, RELL2, RFC3, RFC4, RFX1, RFX2, RFX5, RGMA, RGN, RGR, RGS12, RGS3, RGS7, RHBG, RHCG, RIDA, RIMBP2,
RIMS2, RIPPLY1, RNASE4, RNF121, RNF144A, RNF166, RNF168, RNF214, RNH1, RNPC3, ROBO1, RPL36, RPN1, RPS6KA1, RPS6KB2, RRM2B, RSPRY1, RTN2, RTN4RL2, RUFY1, S100A1, S100A13, S100A6, S100B, S1PR5,
SAA1, SAA2, SALL1, SAMD14, SAP130, SARS2, SAT1, SAT2, SATB2, SBSPON, SCAMP3, SCMH1, SCN2B, SDHB, SDHC, SDK1, SDSL, SEC13, SELENBP1, SEMG1, SEMG2, SENP6, SERAC1, SERPINA1, SERPINA3,
SERPINA9, SERPINB12, SERPINE1, SF1, SFXN2, SGK1, SH2D2A, SH2D3C, SH2D4B, SH3D19, SHBG, SHD, SHH, SHISA3, SHROOM1, SIGLEC6, SIN3A, SIRPB1, SIRPG, SKIDA1, SLA, SLC12A9, SLC13A1, SLC13A3, SLC17A2,
SLC1A5, SLC22A1, SLC22A10, SLC22A13, SLC22A25, SLC22A6, SLC22A8, SLC22A9, SLC25A25, SLC25A39, SLC25A5, SLC26A11, SLC27A6, SLC29A1, SLC2A2, SLC33A2, SLC34A1, SLC34A2, SLC36A2, SLC38A1, SLC38A12, SLC39A14, SLC47A1, SLC47A2, SLC4A1,
SLC4A3, SLC4A4, SLC50A1, SLC66A2, SLC6A20, SLC6A5, SLC6A6, SLC6A7, SLC6A9, SLC7A2, SLC7A7, SLC8A3, SLCO1C1, SLCO5A1, SLK, SLPI, SMAD3, SMARCD3, SMIM24, SMIM29, SMN1, SMN2, SMPD4, SMYD1, SNX21,
SOCS1, SOCS5, SORBS1, SOS1, SOWAHA, SOX14, SOX21, SOX30, SP1, SPAG11A, SPAG11B, SPAM1, SPATA22, SPATA46, SPATC1, SPHK2, SPIC, SPINK7, SPINT1, SPN, SPNS1, SPOCK2, SPON2, SPOPL, SPP1,
SPRED3, SPRR1A, SPRR1B, SPRR2A, SPRR2B, SPRR2D, SPRR2E, SPRR2F, SPRR2G, SPRTN, SPTB, SPTBN4, SRPK2, SRPK3, SRPX, SRRM2, SRSF9, SRY, SSBP4, SSC5D, SSPN, SSTR2, SSTR5, ST3GAL1, ST3GAL4,
STAM2, STAMBP, STAP1, STAR, STARD9, STAT6, STAU1, STK40, STON2, STPG4, STRA6, STRIP2, STX18, STXBP5, STYX, SUCLG1, SUCLG2, SUCNR1, SULF1, SULT1C2, SUN5, SUSD2, SUSD3, SYBU, SYN2,
SYN3, SYNE2, SYNGR4, SYNPO2L, SYPL1, SYT1, SYT2, SZRD1, SZT2, TACC2, TACSTD2, TAF6, TAPBP, TAS2R19, TAS2R20, TAS2R30, TAS2R31, TAS2R33, TAS2R36, TAS2R43, TAS2R45, TAS2R46, TAS2R50, TATDN3, TBC1D10C,
TBCEL, TBL1X, TBL1Y, TBX5, TBXA2R, TBXAS1, TCAIM, TCERG1, TCF7L2, TCOF1, TDRD3, TENT5B, TERB2, TFAP2A, TGIF1, TH, THSD1, TINAG, TIPE3, TKTL1, TLE2, TLE5, TMC5, TMC6, TMCC1,
TMCC2, TMEM106C, TMEM115, TMEM116, TMEM150A, TMEM174, TMEM178A, TMEM222, TMEM231, TMEM255A, TMEM270, TMEM44, TMEM45B, TMEM63B, TMEM89, TMEM8B, TMLHE, TMPRSS4, TMPRSS9, TNC, TNFAIP3, TNFRSF10A, TNFRSF10B, TNFRSF10C, TNFRSF10D,
TNFSF9, TNIK, TNK1, TNNC1, TNRC6B, TNS2, TNS3, TOE1, TOM1, TOMM20L, TP73, TPD52, TPD52L1, TPD52L2, TPO, TPRN, TRAFD1, TRDMT1, TREH, TREX1, TRH, TRIM14, TRIM43, TRIM43B, TRIM49,
TRIM49B, TRIM49C, TRIM49D1, TRIM49D2, TRIM51, TRIM51G, TRIM55, TRIM62, TRIM64, TRIM64B, TRIM64C, TRIM77, TRIOBP, TRMT2A, TROAP, TRPC7, TRPM6, TRPV4, TSC2, TSC22D1, TSFM, TSGA10, TSHB, TSKU, TSPAN1,
TSPAN2, TST, TTC36, TTC9B, TTI2, TTLL5, TTLL8, TUB, TYRO3, TYRP1, UBAC2, UBASH3A, UBE2D3, UBE2E2, UBE2E3, UBE2J2, UBE2QL1, UBE2R2, UCHL1, UGT2A1, UGT2B10, UGT2B11, UGT2B15, UGT2B17, UGT2B28,
UGT2B4, UGT2B7, UMODL1, UNG, UPF2, UPK1A, UPK2, UQCRFS1, UQCRFS1P1, USP2, USP42, UTF1, UXT, VASH2, VDR, VEPH1, VGLL2, VPREB3, VPS28, VPS36, VRK3, VSIR, VSTM2L, VTN, WAS,
WDR25, WDR76, WDR87, WDR89, WEE1, WFDC11, WFDC2, WIPF3, WNT2, WSB1, WSCD2, WWC1, XPNPEP2, XPO1, XPO4, XPO6, XPR1, XYLB, YPEL3, YWHAZ, ZBTB16, ZBTB22, ZBTB4, ZBTB8B, ZC3H6,
ZDHHC16, ZDHHC4, ZFAT, ZFPM1, ZFTRAF1, ZFX, ZFYVE16, ZG16, ZGPAT, ZMAT3, ZMIZ2, ZMYND15, ZMYND8, ZNF174, ZNF185, ZNF276, ZNF384, ZNF385A, ZNF474, ZNF488, ZNF532, ZNF557, ZNF558, ZNF580, ZNF583,
ZNF585A, ZNF585B, ZNF644, ZNF652, ZNF688, ZNF692, ZNF707, ZNF750, ZNF771, ZNF827, ZNF880, ZW10, ZWINT

Gene set: PMC3412851-pone.0042377.s012.xls-119T Vs 119N down-Unnamed 11
Study: PMC3412851
